# Paragangliomas 4

Organism: Homo sapiens
Source: Enrichr library Rare Diseases AutoRIF ARCHS4 Predictions
Set type: genes associated with a disease
Resource: https://amp.pharm.mssm.edu/geneshot/

Genes (200):
ESRRA, TOMM40, TAGLN2, ADRM1, MAZ, NAGLU, RAD23A, PRKACA, SURF4, TUFM, KIAA2013, SCAF1, TAOK2, SART1, ZNF787, ANAPC2, CERS2, VARS1, CNOT3, CCDC86, SLC52A2, LRRC59, STRN4, ISOC2, PRKCSH,
CIZ1, EEF2, RAB5C, PPIF, PSMD3, SDF4, CCAR2, RBM42, BCAP31, MRPL37, USF2, SLC27A4, SLC4A2, NOP9, DAZAP1, NOC2L, SLC39A7, ANKRD52, ATG9A, SKIC2, SND1, INPPL1, AK2, RNF167, MRPL12,
GRINA, DPP7, CCDC71, EIF5A, TRAP1, MFN2, AKT1S1, COASY, TRIM28, HNRNPL, KHSRP, GNB2, PIEZO1, CPTP, ZDHHC5, SCYL1, HM13, NCLN, SPR, SRCAP, SRPRA, SNRPB, TMEM259, RAVER1, CAPN1,
SLC38A10, CLCN7, TBC1D9B, POM121, ATXN2L, AKT1, PTPA, SF3A2, NPLOC4, DNM2, MOGS, FASTKD4, RALY, NDOR1, POLD1, SEC24C, BAX, IMPDH1, SLC1A5, ATAD3A, ZNF865, HCFC1, SLC10A3, CSNK1G2, CAPNS1,
RPS6KA4, REXO1, PRPF19, TKT, WDR5, PYCR1, MRPL4, ARFGAP1, SMG5, SEC16A, RAB1B, SYMPK, SZRD1, RNF40, FLII, APH1A, RAB35, PTGES2, PPAN, ALDOA, ZNF598, ATP13A1, PRRC2A, CLPTM1, USP19,
CHERP, PHF19, ARF1, CTDNEP1, DDX54, EIF3B, TRAF7, AHCY, MDH2, CLPTM1L, AP1B1, CARM1, PNPLA6, SLC25A10, DCAF15, SF1, IRF2BP1, BAG6, RPUSD1, PCYT2, CDC37, PPP6R1, DHX37, PCNX3, NDUFV1,
ANXA11, SF3B4, IRAK1, UPF1, HSF1, INTS1, OAZ1, GANAB, SUPT6H, HDAC1, EIF4H, PRCC, KLF16, GAA, NUCB1, RPTOR, RPL8, INCENP, HNRNPUL1, U2AF2, ERF, POLRMT, TPD52L2, NELFB, CYC1,
LONP1, HDGF, CHPF2, CLUH, MYBBP1A, OGFR, PTBP1, CENPB, STXBP2, FBRS, PKN1, TMED9, EIF4G1, SMARCD2, MAF1, OGDH, SMPD4, XAB2, PES1, AUP1, ADAM15, GCN1, REPIN1, NACC1, MEPCE
